# Translocation of GLUT4 to the plasma membrane

Organism: Homo sapiens
Source: Harmonizome dataset Reactome Pathways 2014
Set type: pathway

Genes (60):
- MYH13 (myosin heavy chain 13)
- RAB14 (RAB14, member RAS oncogene family)
- RAB11A (RAB11A, member RAS oncogene family)
- PRKAB2 (protein kinase AMP-activated non-catalytic subunit beta 2)
- YWHAG (tyrosine 3-monooxygenase/tryptophan 5-monooxygenase activation protein gamma)
- MYH8 (myosin heavy chain 8)
- PRKAA2 (protein kinase AMP-activated catalytic subunit alpha 2)
- PRKAG2 (protein kinase AMP-activated non-catalytic subunit gamma 2)
- MYH3 (myosin heavy chain 3)
- YWHAB (tyrosine 3-monooxygenase/tryptophan 5-monooxygenase activation protein beta)
- RAC1 (Rac family small GTPase 1)
- MYH2 (myosin heavy chain 2)
- LNPEP (leucyl and cystinyl aminopeptidase)
- STXBP3 (syntaxin binding protein 3)
- SNAP23 (synaptosome associated protein 23)
- EXOC8 (exocyst complex component 8)
- MYH7B (myosin heavy chain 7B)
- MYH15 (myosin heavy chain 15)
- RALGAPA2 (Ral GTPase activating protein catalytic subunit alpha 2)
- YWHAQ (tyrosine 3-monooxygenase/tryptophan 5-monooxygenase activation protein theta)
- EXOC4 (exocyst complex component 4)
- MYH7 (myosin heavy chain 7)
- MYH4 (myosin heavy chain 4)
- CALM1 (calmodulin 1)
- RAB10 (RAB10, member RAS oncogene family)
- PRKAG1 (protein kinase AMP-activated non-catalytic subunit gamma 1)
- RALGAPB (Ral GTPase activating protein non-catalytic subunit beta)
- ASPSCR1 (ASPSCR1 tether for SLC2A4, UBX domain containing)
- PRKAB1 (protein kinase AMP-activated non-catalytic subunit beta 1)
- VAMP2 (vesicle associated membrane protein 2)
- EXOC1 (exocyst complex component 1)
- EXOC6 (exocyst complex component 6)
- YWHAE (tyrosine 3-monooxygenase/tryptophan 5-monooxygenase activation protein epsilon)
- EXOC5 (exocyst complex component 5)
- STX4 (syntaxin 4)
- KIFAP3 (kinesin associated protein 3)
- AKT2 (AKT serine/threonine kinase 2)
- RAB13 (RAB13, member RAS oncogene family)
- RAB4A (RAB4A, member RAS oncogene family)
- RAB8A (RAB8A, member RAS oncogene family)
- MYO5A (myosin VA)
- MYO1C (myosin IC)
- KIF3A (kinesin family member 3A)
- EXOC2 (exocyst complex component 2)
- KIF3B (kinesin family member 3B)
- SLC2A4 (solute carrier family 2 member 4)
- PRKAG3 (protein kinase AMP-activated non-catalytic subunit gamma 3)
- TBC1D4 (TBC1 domain family member 4)
- MYH6 (myosin heavy chain 6)
- EXOC7 (exocyst complex component 7)
- RALA (RAS like proto-oncogene A)
- C2CD5 (C2 calcium dependent domain containing 5)
- RHOQ (ras homolog family member Q)
- MYH1 (myosin heavy chain 1)
- AKT1 (AKT serine/threonine kinase 1)
- SFN (stratifin)
- TBC1D1 (TBC1 domain family member 1)
- YWHAZ (tyrosine 3-monooxygenase/tryptophan 5-monooxygenase activation protein zeta)
- EXOC3 (exocyst complex component 3)
- YWHAH (tyrosine 3-monooxygenase/tryptophan 5-monooxygenase activation protein eta)

Link: http://www.reactome.org/PathwayBrowser/#/R-HSA-1445148
